Set: abnormal cd8-positive, alpha-beta t cell differentiation
Species: Mus musculus (genes given as human orthologs)
Database: Harmonizome dataset MPO Gene-Phenotype Associations
Description: atypical production of or inability to produce the regulatory subset of T lymphocytes that are involved in MHC class I restricted interactions (Mammalian Phenotype Ontology, MP_0008080)
Link: http://www.informatics.jax.org/searches/Phat.cgi?id=MP:0008080
Set type: phenotype
Association: gene-phenotype associations from phenotyping studies of knockout mice
Measurement: association by various assays depending on phenotype

Genes (13):
IL15, DOCK2, GIMAP1-GIMAP5, CD8B, PTGER1, LCK, RUNX3, ITK, SASH3, ZAP70, ETS1, ZNF335, CD8A
